KRTAP9-7 (Homo sapiens): relations recorded in curated interaction databases

KRTAP9-7 interacts with MCM2 (BioGRID) [PMID 25963833].